Gene list: Dominant ichthyosis vulgaris
Species: Homo sapiens
Database: Enrichr library Rare Diseases GeneRIF ARCHS4 Predictions
Set type: genes associated with a disease
Resource: https://www.ncbi.nlm.nih.gov/gene/about-generif

Genes (200):
A2ML1, AADACL2, ABCA12, ACP7, ADGRF4, AHNAK2, ALDH3B2, ALOX12B, ALOXE3, ANXA8L1, AQP3, ASPRV1, BNIPL, BPIFC, CALML3, CALML5, CAPNS2, CARD18, CASP14, CDSN, CERS3, CLCA2, CLDN1, CLTB, CNFN,
COL17A1, CRCT1, CRYBG2, CST6, CSTA, CTC-518B2.8, CWH43, CYP4F22, DCD, DEFB103A, DEFB103B, DEFB4A, DEFB4B, DMKN, DSC1, DSC2, DSC3, DSG1, DSG3, DSP, DUOXA1, EHF, ENDOU, EPHX3, EPS8L1,
EVPL, FABP5P7, FAM25A, FAM25BP, FAT2, FHIP1A, FLG, FLG2, FOXN1, GJB2, GJB3, GJB4, GJB5, GJB6, GLTP, GPR87, GRHL1, GRHL3, GSDMA, GSDMC, HR, IFFO2, IL20RB, IL36G, IL36RN,
IL37, IRF6, IVL, JUP, KCNK7, KLF5, KLK10, KLK13, KLK5, KLK7, KLK8, KPLCE, KPRP, KRT1, KRT10, KRT14, KRT16, KRT16P3, KRT17, KRT2, KRT23, KRT5, KRT6A, KRT6B, KRT6C,
KRT75, KRT77, KRT78, KRTDAP, LAD1, LCE1A, LCE1B, LCE1C, LCE1E, LCE1F, LCE2A, LCE2B, LCE2C, LCE2D, LCE3D, LCE3E, LCE5A, LCE6A, LGALS7, LGALS7B, LIPM, LORICRIN, LY6D, LY6G6C, LYPD3,
MAB21L4, MTRNR2L2, NCCRP1, NDRG1, NECTIN1, NECTIN4, NLRP10, PERP, PGLYRP3, PGLYRP4, PI3, PKP1, PKP3, PLA2G2F, PLA2G4D, PLA2G4E, PLA2G4F, PNLIPRP3, POF1B, PPL, PPP1R13L, PSAPL1, PSORS1C2, RAB25, RDH12,
RHCG, RNASE7, RNF39, RP1-20N18.10, S100A14, S100A7, S100A7A, SACK1B, SACK1C, SACK1G, SBSN, SCEL, SDC1, SDR16C5, SDR9C7, SERPINA12, SERPINB12, SERPINB13, SERPINB4, SERPINB5, SERPINB7, SFN, SH3RF2, SLC10A6, SLURP1,
SPINK5, SPRR1A, SPRR1B, SPRR2A, SPRR2B, SPRR2D, SPRR2E, SPRR2F, SPRR2G, SULT2B1, TACSTD2, TGM1, TGM3, TGM5, TMEM79, TMEM86A, TMPRSS11D, TMPRSS13, TNS4, TP63, TRIM29, WFDC12, WFDC5, XKRX, ZNF750
